Organism: Homo sapiens
Source: GenCC gene-disease validity submissions

Genes (1):
- AMT (aminomethyltransferase): definitive (autosomal recessive, G2P)

Disease: glycine encephalopathy 2
Identifier: MONDO:0958192
